microRNA set: protein import into peroxisome matrix, receptor recycling (GO:0016562)
Species: Mus musculus
Database: miEAA, GO Annotations indirect mature

microRNAs (1):
- mmu-miR-1912-3p
